Organism: Homo sapiens
Source: HGNC gene groups

Members (5):
- CPLANE1
- CPLANE2
- FUZ (fuzzy planar cell polarity protein)
- INTU (inturned planar cell polarity protein)
- WDPCP

Gene group: Ciliogenesis and planar polarity effector complex subunits (CPLANE)
The CPLANE multiprotein complex is essential for the assembly of IFT-A particles and intraflagellar transport. References: PMID:28153580, PMID:29038301, PMID:27158779.
Identifier: HGNC group 1610
